Organism: Homo sapiens
Source: Enrichr library Elsevier Pathway Collection
Set type: genes taking part in a curated pathway
Resource: http://www.transgene.ru/disease-pathways/

Genes (70):
- AIFM1 (apoptosis inducing factor mitochondria associated 1)
- AKT1 (AKT serine/threonine kinase 1)
- APAF1 (apoptotic peptidase activating factor 1)
- BAD (BCL2 associated agonist of cell death)
- BAX (BCL2 associated X, apoptosis regulator)
- BCL2 (BCL2 apoptosis regulator)
- BCL2L1 (BCL2 like 1)
- BIRC5 (baculoviral IAP repeat containing 5)
- BMI1 (BMI1 proto-oncogene, polycomb ring finger)
- BTK (Bruton tyrosine kinase)
- CASP9 (caspase 9)
- CBL (Cbl proto-oncogene)
- CCND1 (cyclin D1)
- CDK1 (cyclin dependent kinase 1)
- CDK4 (cyclin dependent kinase 4)
- CDKN1A (cyclin dependent kinase inhibitor 1A)
- CDKN1B (cyclin dependent kinase inhibitor 1B)
- CDKN2A (cyclin dependent kinase inhibitor 2A)
- CEBPA (CCAAT enhancer binding protein alpha)
- CEBPB (CCAAT enhancer binding protein beta)
- CRK (CRK proto-oncogene, adaptor protein)
- CRKL (CRK like proto-oncogene, adaptor protein)
- E2F1 (E2F transcription factor 1)
- EIF4E (eukaryotic translation initiation factor 4E)
- EIF4EBP1 (eukaryotic translation initiation factor 4E binding protein 1)
- FOS (Fos proto-oncogene, AP-1 transcription factor subunit)
- FOXO3 (forkhead box O3)
- GAB2 (GRB2 associated binding protein 2)
- GADD45A (growth arrest and DNA damage inducible alpha)
- GATA2 (GATA binding protein 2)
- GRB2 (growth factor receptor bound protein 2)
- HRAS (HRas proto-oncogene, GTPase)
- JAK2 (Janus kinase 2)
- JUN (Jun proto-oncogene, AP-1 transcription factor subunit)
- MAP2K2 (mitogen-activated protein kinase kinase 2)
- MAP2K4 (mitogen-activated protein kinase kinase 4)
- MAP3K1 (mitogen-activated protein kinase kinase kinase 1)
- MAPK1 (mitogen-activated protein kinase 1)
- MAPK3 (mitogen-activated protein kinase 3)
- MAPK8 (mitogen-activated protein kinase 8)
- MDM2 (MDM2 proto-oncogene)
- MTOR (mechanistic target of rapamycin kinase)
- MYC (MYC proto-oncogene, bHLH transcription factor)
- PCBP2 (poly(rC) binding protein 2)
- PDCD4 (programmed cell death 4)
- PDPK1 (3-phosphoinositide dependent protein kinase 1)
- PRKDC (protein kinase, DNA-activated, catalytic subunit)
- PXN (paxillin)
- RAD51 (RAD51 recombinase)
- RAF1 (Raf-1 proto-oncogene, serine/threonine kinase)
- RB1 (RB transcriptional corepressor 1)
- RPS6 (ribosomal protein S6)
- RPS6KB1 (ribosomal protein S6 kinase B1)
- RUNX1 (RUNX family transcription factor 1)
- SMAD2 (SMAD family member 2)
- SMAD3 (SMAD family member 3)
- SMAD4 (SMAD family member 4)
- SOS1 (SOS Ras/Rac guanine nucleotide exchange factor 1)
- SRC (SRC proto-oncogene, non-receptor tyrosine kinase)
- STAT3 (signal transducer and activator of transcription 3)
- STAT5A (signal transducer and activator of transcription 5A)
- TEC (GENE ID 7006)
- TGFB1 (transforming growth factor beta 1)
- TGFB2 (transforming growth factor beta 2)
- TGFB3 (transforming growth factor beta 3)
- TGFBR1 (transforming growth factor beta receptor 1)
- TGFBR2 (transforming growth factor beta receptor 2)
- TNS1 (tensin 1)
- TP53 (tumor protein p53)
- TP73 (tumor protein p73)

Gene set: Chronic Myeloid Leukemia
